Organism: Homo sapiens
Source: Harmonizome dataset GO Biological Process Annotations 2023
Set type: biological process
Association: gene-biological process associations from curated gene annotations
Measurement: association by literature curation

Genes (33):
BBS4 BCL10 CELSR1 COBL CSRP3 DEAF1 DVL1 DVL2 DVL3 DYNLL1 FOLR1 FUZ GRHL2 GRHL3 IFT122 KDM2B LRP2 MTHFD1 MTHFD1L MTHFR PAX2 PHACTR4 PLXNB2 PRICKLE1 SCRIB
SEMA4C SKI STIL TGFB1 TGFB2 TSC2 VANGL2 VASP

Set: neural tube closure
The last step in the formation of the neural tube, where the paired neural folds are brought together and fuse at the dorsal midline. (Gene Ontology, GO_0001843)
Link: http://amigo.geneontology.org/amigo/term/GO_0001843
